BCCIP (Homo sapiens): relations recorded in curated interaction databases

BCCIP interacts with ABCB1 (IntAct/BioGRID) [PMID 21988832]; ACTB (BioGRID) [PMID 35831314]; ALDH9A1 (BioGRID) [PMID 22863883]; ATF2 (BIND) [PMID 15546613]; BARD1 (BioGRID) [PMID 22990118]; BET1 (IntAct/BioGRID) [PMID 29568061]; BICD1 (BioGRID) [PMID 28718761]; BICD2 (BioGRID) [PMID 28718761]; BIRC3 (BioGRID) [PMID 30948266]; BRCA2 (BioGRID/HPRD) [PMID 11313963, 15713648]; BRD4 (BioGRID) [PMID 32416067]; CACNG8 (BioGRID) [PMID 33961781]; CAPN1 (BioGRID) [PMID 22863883]; CAPN2 (BioGRID) [PMID 35831314]; CAPZB (IntAct/BioGRID/HPRD) [PMID 16169070]; CCDC33 (IntAct/BioGRID) [PMID 25416956, 31515488, 32296183]; CDC37 (BioGRID) [PMID 35831314]; CDC42 (BioGRID) [PMID 31478661]; CDK2 (BioGRID/HPRD) [PMID 10878006]; CDK8 (IntAct/BioGRID) [PMID 29568061]; CDKN1A (BioGRID/HPRD) [PMID 10878006, 14726710, 19713748]; CENPJ (IntAct/BioGRID) [PMID 32296183]; CFTR (IntAct) [PMID 36012204]; CHORDC1 (BioGRID) [PMID 22863883]; COPB1 (BioGRID) [PMID 35831314].
BCCIP interacts with COPG1 (BioGRID) [PMID 35831314]; CRCP (BioGRID) [PMID 26344197]; CSE1L (BioGRID) [PMID 22863883]; CSNK2B (IntAct/BioGRID) [PMID 21900206]; CTNNB1 (BIND/IntAct) [PMID 15592430, 15829968, 20195357]; DDRGK1 (BioGRID) [PMID 32807901]; DDX18 (BioGRID) [PMID 26344197]; DDX24 (BioGRID) [PMID 26344197]; DKC1 (BioGRID) [PMID 26344197]; DNAJB6 (BioGRID) [PMID 33957083]; DOT1L (BioGRID) [PMID 35850772]; E2F1 (BIND) [PMID 10766737, 11799067]; E2F3 (BIND) [PMID 10766737]; E2F4 (BIND) [PMID 10766737, 11799067, 15525513, 15782160]; EGFR (BioGRID) [PMID 24797263]; EGLN3 (BioGRID) [PMID 26972000]; EIF5A (BioGRID) [PMID 22863883]; EIF6 (IntAct/BioGRID) [PMID 17353931, 24778252, 26186194, 28514442, 33961781, 34079125]; EMD (BioGRID) [PMID 17620012]; EP300 (BioGRID) [PMID 33742100]; ESR2 (BioGRID) [PMID 29509190]; FCF1 (IntAct/BioGRID) [PMID 32296183]; FNDC3A (BioGRID) [PMID 32963011]; FTO (BioGRID) [PMID 22863883]; G3BP1 (BioGRID) [PMID 35831314].
BCCIP interacts with GDA (BioGRID) [PMID 22863883]; GNL3 (BioGRID) [PMID 22939629]; GNS (BioGRID) [PMID 22863883]; GRWD1 (BioGRID) [PMID 22939629]; GSK3A (IntAct/BioGRID) [PMID 30824926]; GSK3B (IntAct/BioGRID) [PMID 30824926]; H2BC15 (IntAct/BioGRID/HPRD) [PMID 16189514]; H3-3A (BioGRID) [PMID 36089195]; H3-3B (BioGRID) [PMID 36089195]; H3C1 (IntAct/BioGRID) [PMID 29568061, 36089195]; H3C10 (IntAct/BioGRID) [PMID 29568061, 36089195]; H3C11 (IntAct/BioGRID) [PMID 29568061, 36089195]; H3C12 (IntAct/BioGRID) [PMID 29568061, 36089195]; H3C2 (IntAct/BioGRID) [PMID 29568061, 36089195]; H3C3 (IntAct/BioGRID) [PMID 29568061, 36089195]; H3C4 (IntAct/BioGRID) [PMID 29568061, 36089195]; H3C6 (IntAct/BioGRID) [PMID 29568061, 36089195]; H3C7 (IntAct/BioGRID) [PMID 29568061, 36089195]; H3C8 (IntAct/BioGRID) [PMID 29568061, 36089195]; HIF1AN (BioGRID) [PMID 26972000]; HMGB2 (IntAct/BioGRID) [PMID 32867128]; HNF4A (BIND) [PMID 14988562]; HNRNPK (BioGRID) [PMID 35831314]; HNRNPU (IntAct/BioGRID) [PMID 26496610]; HOOK1 (BioGRID) [PMID 28718761].
BCCIP interacts with HOOK3 (BioGRID) [PMID 28718761]; HSPA1A (BioGRID) [PMID 32687490]; HSPA1B (BioGRID) [PMID 32687490]; HSPA7 (BioGRID) [PMID 32687490]; ITSN2 (IntAct/BioGRID/HPRD) [PMID 16169070]; JUN (BIND) [PMID 15546613, 16007074]; KAT5 (BIND) [PMID 15829968]; KIF2C (IntAct/BioGRID) [PMID 26496610]; KYNU (BioGRID) [PMID 22863883]; LDHA (BioGRID) [PMID 22863883]; LDHAL6B (BioGRID) [PMID 22863883]; LMNA (IntAct/BioGRID) [PMID 29568061, 32344865]; LMNB1 (BioGRID) [PMID 35831314]; LRRK2 (IntAct) [PMID 31046837]; LSM2 (BioGRID) [PMID 35831314]; MAP1LC3B (BioGRID) [PMID 33545068]; MARCKSL1 (IntAct/BioGRID) [PMID 28514442, 33961781]; MBD2 (BIND) [PMID 14633992]; MBD3 (BIND) [PMID 14633992]; MEN1 (BioGRID) [PMID 35850772]; MRPS9 (IntAct/BioGRID) [PMID 32296183]; MTDH (BioGRID) [PMID 18440304]; NAGK (BioGRID) [PMID 22863883]; NOP9 (IntAct/BioGRID) [PMID 26496610]; NPM1 (IntAct/BioGRID) [PMID 26496610, 35271311].
BCCIP interacts with NR2C2 (BioGRID) [PMID 30463901]; NRF1 (BIND) [PMID 15525513]; NTRK1 (BioGRID) [PMID 25921289]; NUDCD2 (BioGRID) [PMID 32665550]; OGT (BioGRID) [PMID 32994395]; PDGFB (IntAct/BioGRID) [PMID 32296183]; PDIA3 (BioGRID) [PMID 22863883]; PEPD (BioGRID) [PMID 22863883]; PLEKHA4 (BioGRID) [PMID 31091453]; POLR1A (BioGRID) [PMID 35831314]; POLR1C (BioGRID) [PMID 26344197]; POLR3E (BioGRID) [PMID 26344197]; PRKAB1 (IntAct) [PMID 17353931]; PRKAR1A (IntAct/BioGRID) [PMID 31980649]; PRKN (BioGRID) [PMID 35256949, 35509820]; PSMB10 (BioGRID) [PMID 35271311]; PTN (IntAct/BioGRID/HPRD) [PMID 16169070]; PTPRM (BioGRID) [PMID 18773424]; RAD51 (BioGRID/HPRD) [PMID 15713648, 27694622]; RAF1 (BioGRID) [PMID 36244648]; RALY (IntAct/BioGRID) [PMID 32296183]; RARA (BioGRID) [PMID 26496610, 35271311]; RBL2 (BIND) [PMID 15525513]; RECQL4 (BioGRID) [PMID 29229926]; RPL10 (IntAct/BioGRID) [PMID 26496610].
BCCIP interacts with RPL19 (BioGRID) [PMID 35271311]; RPL23 (IntAct/BioGRID/HPRD) [PMID 16189514, 22939629, 25416956, 26186194, 28514442, 32296183 and 1 more]; RPL38 (IntAct/BioGRID) [PMID 32296183]; RPL4 (BioGRID) [PMID 35271311]; RPN2 (BioGRID) [PMID 36168628]; RPS6 (IntAct/BioGRID) [PMID 29568061]; RUVBL2 (BIND) [PMID 15829968]; SAP130 (BioGRID) [PMID 35831314]; SERPINB13 (BIND) [PMID 15829968]; SMC1A (BioGRID) [PMID 35831314]; SMS (BioGRID) [PMID 22863883]; SNRPD1 (BioGRID) [PMID 35831314]; SORD (BioGRID) [PMID 22863883]; SRC (BioGRID) [PMID 18773424]; SSB (BioGRID) [PMID 35831314]; STAG2 (BioGRID) [PMID 35831314]; TAF1 (BIND) [PMID 15988478]; TCEA1 (BioGRID) [PMID 22863883]; TENT2 (IntAct/BioGRID) [PMID 26186194, 28514442, 33961781]; TENT5A (BIND/IntAct/BioGRID/HPRD) [PMID 15231748, 26496610, 28514442, 33961781]; TENT5B (BioGRID) [PMID 33961781]; TENT5C (BioGRID) [PMID 32963011]; TGOLN2 (IntAct/BioGRID) [PMID 29568061]; THOC1 (IntAct/BioGRID) [PMID 26496610]; TIPARP (BioGRID) [PMID 35439318].
BCCIP interacts with TP53 (BioGRID) [PMID 17135243, 31035388]; TP63 (BIND) [PMID 15944736]; TPT1 (BioGRID) [PMID 28846114]; TRIM27 (BioGRID) [PMID 33251042]; TRIM67 (BioGRID) [PMID 36215168]; TULP3 (BioGRID) [PMID 33187986]; UBE3A (BioGRID) [PMID 29511261]; VCP (BioGRID) [PMID 23383273]; YWHAB (BioGRID) [PMID 22863883, 35831314]; YWHAE (BioGRID) [PMID 35831314]; YY1 (BioGRID) [PMID 29932276, 31035388]; ZNF138 (IntAct/BioGRID) [PMID 32296183]; ZNF19 (IntAct/BioGRID) [PMID 32296183]; ZRANB1 (BioGRID) [PMID 35944360]; ZRANB2 (BioGRID) [PMID 35831314].
BCCIP is in a complex with ACTB (CORUM) [PMID 17620012]; BANF1 (CORUM) [PMID 17620012]; CDC37 (CORUM) [PMID 17620012]; EMD (CORUM) [PMID 17620012]; G3BP1 (CORUM) [PMID 17620012]; HNRNPK (CORUM) [PMID 17620012]; LMNB1 (CORUM) [PMID 17620012]; LSM2 (CORUM) [PMID 17620012]; LSM8 (CORUM) [PMID 17620012]; SAP130 (CORUM) [PMID 17620012]; SNRPD1 (CORUM) [PMID 17620012]; SSB (CORUM) [PMID 17620012]; YWHAB (CORUM) [PMID 17620012]; YWHAE (CORUM) [PMID 17620012]; ZRANB2 (CORUM) [PMID 17620012].